resistance to vanadate (part 3 of 3)
Schizosaccharomyces pombe, PomBase single-locus phenotype annotations

An increased chemical resistance phenotype observed in the vegetative growth phase of the life cycle in which cells grow in the presence of a higher concentration of vanadate ions (VO4(3-)) than normal.

Identifier: FYPO:0000830
Synonyms: normal growth on sodium orthovanadate; resistance to orthovanadate; resistance to sodium orthovanadate; resistance to vanadate during vegetative growth; resistance to vanadate ions; resistance to vanadate(3-)
Parent terms: is a increased resistance to chemical during vegetative growth

Genes whose perturbation gives this phenotype, continued:
- tom6: tom6delta (deletion, cell growth assay) PMID:37787768
- dpe2: dpe2delta (deletion, cell growth assay) PMID:34984977; dpe2delta (deletion, cell growth assay) PMID:37787768
- reb1: reb1delta (deletion, cell growth assay) PMID:37787768
- SPOM_SPBC216.03: SPBC216.03delta (deletion, cell growth assay) PMID:37787768
- hnt1: hnt1delta (deletion, cell growth assay) PMID:37787768
- SPOM_SPBC9B6.11C (CCR4/nocturin family endoribonuclease): SPBC9B6.11cdelta (deletion, cell growth assay) PMID:37787768
- SPOM_SPCC4G3.03: SPCC4G3.03delta (deletion, cell growth assay) PMID:37787768
- ptf2: ptf2delta (deletion, cell growth assay) PMID:37787768
- dtd1: dtd1delta (deletion, cell growth assay) PMID:37787768
- gpd2: gpd2delta (deletion, cell viability assay) PMID:34984977
- mam2: mam2delta (deletion, cell growth assay) PMID:37787768
- abc1: abc1delta (deletion, cell growth assay) PMID:37787768
- fzr3: fzr3delta (deletion, cell growth assay) PMID:37787768
- aly1: aly1delta (deletion, cell growth assay) PMID:37787768
- dsc4: dsc4delta (deletion, cell growth assay) PMID:37787768
- pho7: pho7delta (deletion, cell growth assay) PMID:37787768
- SPOM_SPACUNK4.17: SPACUNK4.17delta (deletion, cell viability assay) PMID:34984977
- upf2 (nonsense-mediated decay protein Upf2): upf2delta (deletion, cell growth assay) PMID:37787768
- SPOM_SPBC16A3.02C: SPBC16A3.02cdelta (deletion, cell growth assay) PMID:37787768
- mug126: mug126delta (deletion, cell growth assay) PMID:37787768
- neo1: neo1delta (deletion, cell growth assay) PMID:37787768
- SPOM_SPAC18G6.13: eas1delta (deletion, cell growth assay) PMID:37787768
- gcn3: gcn3delta (deletion, cell growth assay) PMID:37787768
- bun62: bun62delta (deletion, cell growth assay) PMID:37787768
- pth1: pth1delta (deletion, cell growth assay) PMID:37787768
- eaf1: eaf1delta (deletion, cell growth assay) PMID:37787768
- srs2: srs2delta (deletion, cell growth assay) PMID:37787768
- kap111: kap111delta (deletion, cell growth assay) PMID:37787768
- iec5: iec5delta (deletion, cell growth assay) PMID:37787768
- mei3 (meiosis inducing protein Mei3;protein Mei3): mei3delta (deletion, cell growth assay) PMID:37787768
- rps801: rps801delta (deletion, cell growth assay) PMID:37787768
- itr1: itr1delta (deletion, cell growth assay) PMID:37787768
- gnr1: gnr1delta (deletion, cell growth assay) PMID:37787768
- pep7: pep7delta (deletion, cell growth assay) PMID:37787768
- hht2: hht2delta (deletion, cell growth assay) PMID:37787768
- SPOM_SPCC320.06: SPCC320.06delta (deletion, cell growth assay) PMID:37787768
- ntu1: ntu1delta (deletion, cell growth assay) PMID:37787768
- cid11: cid11delta (deletion, cell growth assay) PMID:37787768
- SPOM_SPCC584.16C: SPCC584.16cdelta (deletion, cell growth assay) PMID:37787768
- SPOM_SPBC887.08: SPBC887.08delta (deletion, cell growth assay) PMID:37787768
- rfp1: rfp1delta (deletion, cell growth assay) PMID:37787768
- pof8: pof8delta (deletion, cell growth assay) PMID:37787768
- zip2 (zinc transporter): zip2delta (deletion, cell growth assay) PMID:37787768
- ubx3: ubx3delta (deletion, cell growth assay) PMID:37787768
- bun107: bun107delta (deletion, cell growth assay) PMID:37787768
- fzr2 (meiotic fizzy-related APC coactivator Fzr2): fzr2delta (deletion, cell growth assay) PMID:37787768
- rsc58: rsc58delta (deletion, cell growth assay) PMID:37787768
- gda1: gda1delta (deletion, cell growth assay) PMID:37787768
- set6: set6delta (deletion, cell growth assay) PMID:37787768
- SPOM_SPBC1E8.02 (ubiquitin family protein): SPBC1E8.02delta (deletion, cell growth assay) PMID:37787768
- vtc4: vtc4delta (deletion, cell growth assay) PMID:37787768
- moe1: moe1delta (deletion, cell viability assay) PMID:34984977
- gls2: gls2delta (deletion, cell growth assay) PMID:37787768
- rmr1: rmr1delta (deletion, cell growth assay) PMID:37787768
- adl1: adl1delta (deletion, cell growth assay) PMID:37787768
- SPOM_SPAC1687.08: SPAC1687.08delta (deletion, cell growth assay) PMID:37787768
- snt1 (Set3 complex SANT/Myb domain subunit Snt1): snt1delta (deletion, cell growth assay) PMID:37787768
- hht1: hht1delta (deletion, cell growth assay) PMID:37787768
- csx1: csx1delta (deletion, cell growth assay) PMID:37787768
- str3: str3delta (deletion, cell growth assay) PMID:37787768
- wss1: wss1delta (deletion, cell growth assay) PMID:37787768
- yhb1: yhb1delta (deletion, cell growth assay) PMID:37787768
- snx3: snx3delta (deletion, cell growth assay) PMID:37787768
- gef3: gef3delta (deletion, cell growth assay) PMID:37787768
- ppi1: ppi1delta (deletion, cell growth assay) PMID:37787768
- atf1: atf1delta (deletion, cell growth assay) PMID:37787768
- dlp1: dlp1delta (deletion, cell growth assay) PMID:37787768
- SPOM_SPBC11C11.06C: mom14delta (deletion, cell growth assay) PMID:37787768
- bdf2: bdf2delta (deletion, cell growth assay) PMID:37787768
- isp7 (2-oxoglutarate-Fe(2+) oxygenase superfamily protein): isp7delta (deletion, cell growth assay) PMID:37787768
- tif310: tif310delta (deletion, cell viability assay) PMID:34984977
- vam6 (guanyl-nucleotide exchange factor Vam6): vam6delta (deletion, cell growth assay) PMID:37787768
- par1: par1delta (deletion, cell viability assay) PMID:34984977
- alr1: alr1delta (deletion, cell growth assay) PMID:37787768
- rpl302: rpl302delta (deletion, cell growth assay) PMID:37787768
- osh2: osh2delta (deletion, cell growth assay) PMID:37787768
- SPOM_SPAC11D3.04C: SPAC11D3.04cdelta (deletion, cell growth assay) PMID:37787768
- mfs3: mfs3delta (deletion, cell growth assay) PMID:37787768
- plb3: plb3delta (deletion, cell growth assay) PMID:37787768
- spf31: spf31delta (deletion, cell growth assay) PMID:37787768
- lsd90 (protein Lsd90): lsd90delta (deletion, cell growth assay) PMID:37787768
- klp8: klp8delta (deletion, cell growth assay) PMID:37787768
- nop12: nop12delta (deletion, cell growth assay) PMID:37787768
- chs1 (chitin synthase I): chs1delta (deletion, cell growth assay) PMID:37787768
- xrc4: xrc4delta (deletion, cell growth assay) PMID:37787768
- rrf1: rrf1delta (deletion, cell growth assay) PMID:34984977; rrf1delta (deletion, cell growth assay) PMID:37787768
- SPOM_SPCC417.12: SPCC417.12delta (deletion, cell growth assay) PMID:37787768
- SPOM_SPAC4A8.06C: SPAC4A8.06cdelta (deletion, cell growth assay) PMID:37787768
- hrd302 (protein Hrd302): hrd302delta (deletion, cell growth assay) PMID:37787768
- knk1: knk1delta (deletion, cell growth assay) PMID:37787768
- nnr2: nnr2delta (deletion, cell growth assay) PMID:37787768
- etf1: etf1delta (deletion, cell growth assay) PMID:37787768
- lcf2: lcf2delta (deletion, cell growth assay) PMID:37787768
- SPOM_SPBC19C2.10: SPBC19C2.10delta (deletion, cell growth assay) PMID:37787768
- dsc1: dsc1delta (deletion, cell growth assay) PMID:37787768
- pwi1: pwi1delta (deletion, cell growth assay) PMID:37787768
- SPOM_SPAC4H3.06 (uncharacterized protein): rss1delta (deletion, cell growth assay) PMID:37787768
- pdi5: pdi5delta (deletion, cell growth assay) PMID:37787768
- rpa34: rpa34delta (deletion, cell growth assay) PMID:37787768
- acl2: acl2delta (deletion, cell growth assay) PMID:37787768
- par2: par2delta (deletion, cell growth assay) PMID:37787768
- nrk1: nrk1delta (deletion, cell growth assay) PMID:37787768
- uch2: uch2delta (deletion, cell growth assay) PMID:37787768
- ctf18 (Ctf18 RFC-like complex subunit Ctf18): ctf18delta (deletion, cell growth assay) PMID:37787768
- mic60: mic60delta (deletion, cell growth assay) PMID:37787768
- dal81: dal81delta (deletion, cell growth assay) PMID:37787768
- msc1: msc1delta (deletion, cell growth assay) PMID:37787768
- nmd5: nmd5delta (deletion, cell growth assay) PMID:37787768
- sxa2: sxa2delta (deletion, cell growth assay) PMID:37787768
- rga2: rga2delta (deletion, cell growth assay) PMID:37787768
- new14: new14delta (deletion, cell growth assay) PMID:37787768
- SPOM_SPAC1B3.06C (UbiE family methyltransferase): SPAC1B3.06cdelta (deletion, cell growth assay) PMID:37787768
- tps2: tps2delta (deletion, cell growth assay) PMID:37787768
- med1: med1delta (deletion, cell growth assay) PMID:37787768
- rpa12: rpa12delta (deletion, cell growth assay) PMID:37787768
- rtc3: rtc3delta (deletion, cell growth assay) PMID:37787768
- for3: for3delta (deletion, cell growth assay) PMID:37787768
- csc3: csc3delta (deletion, cell growth assay) PMID:37787768
- erf2: erf2delta (deletion, cell growth assay) PMID:37787768
- hta1: hta1delta (deletion, cell growth assay) PMID:37787768
- SPOM_SPAC4F10.17: SPAC4F10.17delta (deletion, cell growth assay) PMID:37787768
- SPOM_SPBC1604.12: SPBC1604.12delta (deletion, cell growth assay) PMID:37787768
- rho3: rho3delta (deletion, cell growth assay) PMID:37787768
- SPOM_SPAC11D3.01C: SPAC11D3.01cdelta (deletion, cell growth assay) PMID:37787768
- ccs1: ccs1delta (deletion, cell growth assay) PMID:37787768
- pab2: pab2delta (deletion, cell growth assay) PMID:37787768
- rpl1702: rpl1702delta (deletion, cell growth assay) PMID:37787768
- tlc4: tlc4delta (deletion, cell growth assay) PMID:37787768
- cwf12: cwf12delta (deletion, cell growth assay) PMID:37787768
- ppa1: ppa1delta (deletion, cell growth assay) PMID:37787768
- SPOM_SPAC7D4.08: SPAC7D4.08delta (deletion, cell growth assay) PMID:37787768
- pnu1: pnu1delta (deletion, cell growth assay) PMID:37787768
- SPOM_SPBC30D10.14: SPBC30D10.14delta (deletion, cell growth assay) PMID:37787768
- nap2: nap2delta (deletion, cell growth assay) PMID:37787768
- nde1: nde1delta (deletion, cell growth assay) PMID:37787768
- gyp1: gyp1delta (deletion, cell growth assay) PMID:37787768
- elp1 (elongator subunit Iki3): elp1delta (deletion, cell viability assay) PMID:34984977; elp1delta (deletion, cell growth assay) PMID:37787768
- ppk29: ppk29delta (deletion, cell growth assay) PMID:37787768
- alp14: alp14delta (deletion, cell growth assay) PMID:37787768
- the13: the13delta (deletion, cell growth assay) PMID:37787768
- cbh1: cbh1delta (deletion, cell growth assay) PMID:37787768
- rps002: rps002delta (deletion, cell growth assay) PMID:37787768
- adg2: adg2delta (deletion, cell growth assay) PMID:37787768
- SPOM_SPBC21B10.15: SPBC21B10.15delta (deletion, cell growth assay) PMID:37787768
- rti1 (DNA repair and recombination protein): rti1delta (deletion, cell growth assay) PMID:37787768
- sec6102: ssh1delta (deletion, cell growth assay) PMID:37787768
- pol4: pol4delta (deletion, cell growth assay) PMID:37787768
- SPOM_SPAC1F7.10: SPAC1F7.10delta (deletion, cell growth assay) PMID:37787768
- psd3 (phosphatidylserine decarboxylase Psd3): psd3delta (deletion, cell growth assay) PMID:37787768
- SPOM_SPCC24B10.02C: SPCC24B10.02cdelta (deletion, cell growth assay) PMID:37787768
- lsc2: lsc2delta (deletion, cell growth assay) PMID:37787768
- aim41: aim41delta (deletion, cell growth assay) PMID:37787768
- gas4: gas4delta (deletion, cell growth assay) PMID:37787768
- SPOM_SPAC1071.09C: djc9delta (deletion, cell growth assay) PMID:37787768
- hnt3: hnt3delta (deletion, cell growth assay) PMID:37787768
- SPOM_SPBC776.06C: SPBC776.06cdelta (deletion, cell growth assay) PMID:37787768
- SPOM_SPAC23D3.13C: mon2delta (deletion, cell growth assay) PMID:37787768
- SPOM_SPBC354.04: SPBC354.04delta (deletion, cell growth assay) PMID:37787768
- exo70: exo70delta (deletion, cell growth assay) PMID:37787768
- SPOM_SPCC622.15C (uncharacterized protein): SPCC622.15cdelta (deletion, cell growth assay) PMID:37787768
- pph3: pph3delta (deletion, cell growth assay) PMID:37787768
- SPOM_SPCC757.11C: SPCC757.11cdelta (deletion, cell growth assay) PMID:37787768
- ubr11: ubr11delta (deletion, cell growth assay) PMID:37787768
- mms1: mms1delta (deletion, cell growth assay) PMID:37787768
- SPOM_SPAC27E2.03C: ola1delta (deletion, cell viability assay) PMID:34984977
- SPOM_SPCC736.13: SPCC736.13delta (deletion, cell viability assay) PMID:34984977
- pof4: pof4delta (deletion, cell growth assay) PMID:37787768
- SPOM_SPCC1020.13C: SPCC1020.13cdelta (deletion, cell growth assay) PMID:37787768
- paf1: paf1delta (deletion, cell growth assay) PMID:37787768
- mug132: mug132delta (deletion, cell growth assay) PMID:37787768
- ppr8: ppr8delta (deletion, cell growth assay) PMID:37787768
- fap2: fap2delta (deletion, cell growth assay) PMID:37787768
- ach1: ach1delta (deletion, cell growth assay) PMID:37787768
- ker1: ker1delta (deletion, cell growth assay) PMID:37787768
- ksp1: ksp1delta (deletion, cell growth assay) PMID:37787768
- hse1: hse1delta (deletion, cell growth assay) PMID:37787768
- SPOM_SPBC21B10.09: SPBC21B10.09delta (deletion, cell growth assay) PMID:37787768
- SPOM_SPAC1687.14C: SPAC1687.14cdelta (deletion, cell growth assay) PMID:37787768
- cox7: cox7delta (deletion, cell growth assay) PMID:37787768
- vps28: vps28delta (deletion, cell growth assay) PMID:37787768
- gcn20: gcn20delta (deletion, cell growth assay) PMID:37787768
- SPOM_SPBC713.14C: SPBC713.14cdelta (deletion, cell growth assay) PMID:37787768
- SPOM_SPBC1711.15C: SPBC1711.15cdelta (deletion, cell growth assay) PMID:37787768
- mic26: mic26delta (deletion, cell growth assay) PMID:37787768
- rpl2801: rpl2801delta (deletion, cell growth assay) PMID:37787768
- pac4: pac4delta (deletion, cell growth assay) PMID:37787768
- rho2: rho2delta (deletion, cell growth assay) PMID:37787768
- sut1: sut1delta (deletion, cell growth assay) PMID:37787768
- ubp2 (ubiquitin hydrolase Ubp2): ubp2delta (deletion, cell growth assay) PMID:37787768
- bit61: bit61delta (deletion, cell growth assay) PMID:37787768
- snx41: snx41delta (deletion, cell growth assay) PMID:37787768
- sgo2: sgo2delta (deletion, cell growth assay) PMID:37787768
- ppk15: ppk15delta (deletion, cell growth assay) PMID:37787768
- str1: str1delta (deletion, cell growth assay) PMID:37787768
- sti1: sti1delta (deletion, cell growth assay) PMID:37787768
- pxl1: pxl1delta (deletion, cell growth assay) PMID:37787768
- rum1: rum1delta (deletion, cell growth assay) PMID:37787768
- ppk25 (serine/threonine protein kinase Ppk25): ppk25delta (deletion, cell growth assay) PMID:37787768
- rsv2: rsv2delta (deletion, cell viability assay) PMID:34984977
- rps1002: rps1002delta (deletion, cell growth assay) PMID:37787768
- ilv3: ilv3delta (deletion, cell growth assay) PMID:37787768
- abo2: abo2delta (deletion, cell growth assay) PMID:37787768
- fsc1: fsc1delta (deletion, cell growth assay) PMID:37787768
- yip11: yip11delta (deletion, cell growth assay) PMID:37787768
- pho84: pho84delta (deletion, cell growth assay) PMID:37787768
- hri1 (eIF2 alpha kinase Hri1): hri1delta (deletion, cell growth assay) PMID:37787768
- pku80: pku80delta (deletion, cell growth assay) PMID:37787768
- ctf1 (cleavage and polyadenylation specificity factor complex subunit Ctf1): ctf1delta (deletion, cell growth assay) PMID:37787768
- SPOM_SPAC6F6.11C: SPAC6F6.11cdelta (deletion, cell growth assay) PMID:37787768
- mic19: mic19delta (deletion, cell growth assay) PMID:37787768
- kgd1: kgd1delta (deletion, cell viability assay) PMID:34984977
- SPOM_SPBC1271.08C: SPBC1271.08cdelta (deletion, cell growth assay) PMID:37787768
- exo5: exo5delta (deletion, cell growth assay) PMID:37787768
- gap1: gap1delta (deletion, cell growth assay) PMID:37787768
- sgp1: sgp1delta (deletion, cell growth assay) PMID:37787768
- gpc1: gpc1delta (deletion, cell growth assay) PMID:37787768
- SPOM_SPAC23H3.11C: max1delta (deletion, cell growth assay) PMID:37787768
- rer1: rer1delta (deletion, cell growth assay) PMID:37787768
- chz1: chz1delta (deletion, cell growth assay) PMID:37787768
- SPOM_SPAC1039.04: SPAC1039.04delta (deletion, cell growth assay) PMID:37787768
- SPOM_SPBC1703.13C (inorganic phosphate transporter): mir1delta (deletion, cell growth assay) PMID:37787768
- rps2402: rps2402delta (deletion, cell viability assay) PMID:34984977
- atg1802: atg1802delta (deletion, cell growth assay) PMID:34984977; atg1802delta (deletion, cell growth assay) PMID:37787768
- atp17: atp17delta (deletion, cell growth assay) PMID:37787768
- clr2: clr2delta (deletion, cell growth assay) PMID:37787768
- SPOM_SPCC417.11C: SPCC417.11cdelta (deletion, cell growth assay) PMID:37787768
- exg1: exg1delta (deletion, cell viability assay) PMID:34984977
- ssa2: ssa2delta (deletion, cell growth assay) PMID:37787768
- SPOM_SPBPB10D8.05C: ssu2delta (deletion, cell growth assay) PMID:37787768
- dak2: dak2delta (deletion, cell growth assay) PMID:37787768
- fft2: fft2delta (deletion, cell growth assay) PMID:37787768
- cyc1: cyc1delta (deletion, cell growth assay) PMID:37787768
- atg16: atg16delta (deletion, cell growth assay) PMID:37787768
- vps1: vps1delta (deletion, cell growth assay) PMID:37787768
- esc1: esc1delta (deletion, cell growth assay) PMID:37787768
- SPOM_SPCPB16A4.06C: SPCPB16A4.06cdelta (deletion, cell growth assay) PMID:37787768
- set2 (histone lysine H3-K36 methyltransferase Set2): set2delta (deletion, cell growth assay) PMID:37787768
- dak1: dak1delta (deletion, cell growth assay) PMID:37787768
- mug103: mug103delta (deletion, cell growth assay) PMID:37787768
- SPOM_SPAC4H3.17: SPAC4H3.17delta (deletion, cell growth assay) PMID:37787768
- klp9: klp9delta (deletion, cell growth assay) PMID:37787768
- yos9: yos9delta (deletion, cell growth assay) PMID:37787768
- nts1: nts1delta (deletion, cell growth assay) PMID:37787768
- cta4: cta4delta (deletion, cell growth assay) PMID:37787768
- sry1: sry1delta (deletion, cell growth assay) PMID:37787768
- tfs1: tfs1delta (deletion, cell growth assay) PMID:34984977; tfs1delta (deletion, cell growth assay) PMID:37787768
- ely5: ely5delta (deletion, cell growth assay) PMID:37787768
- rcd1: rcd1delta (deletion, cell growth assay) PMID:37787768
- vtc2: vtc2delta (deletion, cell growth assay) PMID:37787768
- rps402: rps402delta (deletion, cell growth assay) PMID:37787768
- pmr1: pmr1delta (deletion, cell growth assay) PMID:37787768
- mus7 (DNA repair protein Mus7/Mms22): mus7delta (deletion, cell growth assay) PMID:37787768
- ppk8: ppk8delta (deletion, cell growth assay) PMID:37787768
- SPOM_SPAC4H3.16: SPAC4H3.16delta (deletion, cell growth assay) PMID:37787768
- pcf2: pcf2delta (deletion, cell growth assay) PMID:37787768
- rps2401: rps2401delta (deletion, cell growth assay) PMID:37787768
- osh3: osh3delta (deletion, cell growth assay) PMID:37787768
- nfs1: nfs1delta (deletion, cell growth assay) PMID:37787768
- spe1 (ornithine decarboxylase Spe1): spe1delta (deletion, cell growth assay) PMID:37787768
- rps2202: rps2202delta (deletion, cell growth assay) PMID:37787768
- hot13: hot13delta (deletion, cell growth assay) PMID:37787768
- hos2: hos2delta (deletion, cell growth assay) PMID:37787768
- rad17: rad17delta (deletion, cell growth assay) PMID:37787768
- npg1: npg1delta (deletion, cell growth assay) PMID:37787768
- cyp4: cyp4delta (deletion, cell growth assay) PMID:37787768
- rpl4302: rpl4302delta (deletion, cell growth assay) PMID:37787768
- SPBC460.01c: SPBC460.01cdelta (deletion, cell growth assay) PMID:37787768
- msd1: msd1delta (deletion, cell growth assay) PMID:37787768
- SPOM_SPAC222.17: SPAC222.17delta (deletion, cell growth assay) PMID:37787768
- cgs2: cgs2delta (deletion, cell growth assay) PMID:37787768
- SPOM_SPAC22F8.03C: SPAC22F8.03cdelta (deletion, cell growth assay) PMID:37787768
- tor1: tor1delta (deletion, cell viability assay) PMID:34984977
- rap1: rap1delta (deletion, cell growth assay) PMID:37787768
- SPOM_SPAC57A7.15C: pex22delta (deletion, cell growth assay) PMID:37787768
- SPOM_SPCP31B10.02: SPCP31B10.02delta (deletion, cell growth assay) PMID:37787768
- caf1: caf1delta (deletion, cell growth assay) PMID:37787768
- mug27: mug27delta (deletion, cell growth assay) PMID:37787768
- spo4 (serine/threonine protein kinase (DDK family) Spo4): spo4delta (deletion, cell growth assay) PMID:37787768
- php5: php5delta (deletion, cell viability assay) PMID:34984977
- SPOM_SPCC16A11.03C: SPCC16A11.03cdelta (deletion, cell growth assay) PMID:37787768
- icp55: icp55delta (deletion, cell growth assay) PMID:37787768
- lys9: lys9delta (deletion, cell growth assay) PMID:37787768
- SPOM_SPBC21C3.15C: SPBC21C3.15cdelta (deletion, cell growth assay) PMID:37787768
- pof11: pof11delta (deletion, cell growth assay) PMID:37787768
- cyb502: cyb502delta (deletion, cell growth assay) PMID:37787768
- acb1: acb1delta (deletion, cell growth assay) PMID:37787768
- atp16: atp16delta (deletion, cell growth assay) PMID:37787768
- rlc1 (myosin II regulatory light chain Rlc1): rlc1delta (deletion, cell growth assay) PMID:37787768
- pdx1: pdx1delta (deletion, cell growth assay) PMID:37787768
- top1: top1delta (deletion, cell growth assay) PMID:37787768
- ric1 (Rab-specific(Ryh1/Ypt6) Ric1-Rgp1 guanyl-nucleotide exchange factor subunit Ric1/Sat4): ric1delta (deletion, cell growth assay) PMID:37787768
- ebp1: ebp1delta (deletion, cell growth assay) PMID:37787768
- siw14: siw14delta (deletion, cell growth assay) PMID:37787768
- hmt2 (sulfide-quinone oxidoreductase): hmt2delta (deletion, cell growth assay) PMID:37787768
- bud20: bud20delta (deletion, cell growth assay) PMID:37787768
- coa6: coa6delta (deletion, cell growth assay) PMID:37787768
- uga1: uga1delta (deletion, cell growth assay) PMID:37787768
- png3: png3delta (deletion, cell growth assay) PMID:37787768
- arv1: arv1delta (deletion, cell growth assay) PMID:37787768
- pld1 (phospholipase D Pld1): pld1delta (deletion, cell growth assay) PMID:37787768
- pca1: pca1delta (deletion, cell growth assay) PMID:37787768
- SPOM_SPBC530.07C: SPBC530.07cdelta (deletion, cell growth assay) PMID:37787768
- clg1: clg1delta (deletion, cell growth assay) PMID:37787768
- cmc1: cmc2delta (deletion, cell growth assay) PMID:37787768
- SPOM_SPBC12D12.05C: SPBC12D12.05cdelta (deletion, cell growth assay) PMID:37787768
- SPOM_SPAC1952.08C: SPAC1952.08cdelta (deletion, cell growth assay) PMID:37787768
- gpd1: gpd1delta (deletion, cell viability assay) PMID:34984977
- hrr1 (helicase Hrr1): hrr1delta (deletion, cell growth assay) PMID:37787768
- der1: der1delta (deletion, cell growth assay) PMID:37787768
- atp2: atp2delta (deletion, cell growth assay) PMID:37787768
- ggg1: ggg1delta (deletion, cell growth assay) PMID:37787768
- rbd2: rbd2delta (deletion, cell growth assay) PMID:37787768
- SPOM_SPCC126.08C: SPCC126.08cdelta (deletion, cell growth assay) PMID:37787768
- dus1: dus1delta (deletion, cell growth assay) PMID:37787768
- rex4: rex4delta (deletion, cell growth assay) PMID:37787768
- SPOM_SPBPB7E8.02: SPBPB7E8.02delta (deletion, cell growth assay) PMID:37787768
- SPOM_SPBC405.02C: SPBC405.02cdelta (deletion, cell growth assay) PMID:37787768
- SPOM_SPCP20C8.02C: SPCP20C8.02cdelta (deletion, cell growth assay) PMID:37787768
- SPOM_SPBP8B7.32 (uncharacterized protein): SPBP8B7.32delta (deletion, cell growth assay) PMID:37787768
- jmj4: jmj4delta (deletion, cell growth assay) PMID:37787768
- SPOM_SPAC1687.21: SPAC1687.21delta (deletion, cell growth assay) PMID:37787768
- klp3: klp3delta (deletion, cell growth assay) PMID:37787768
- pmk1: pmk1delta (deletion, cell growth assay) PMID:37787768
- trm8 (tRNA (guanine-N7-)-methyltransferase catalytic subunit Trm8): trm8delta (deletion, cell growth assay) PMID:37787768
- rpl4102: rpl4102delta (deletion, cell growth assay) PMID:37787768
- rpl803 (60S ribosomal protein uL2): rpl803delta (deletion, cell growth assay) PMID:37787768
- bch1: bch1delta (deletion, cell growth assay) PMID:37787768
- css1: css1delta (deletion, cell growth assay) PMID:37787768
- srk1: srk1delta (deletion, cell growth assay) PMID:37787768
- arf6: arf6delta (deletion, cell growth assay) PMID:37787768
- she9: she9delta (deletion, cell growth assay) PMID:37787768
- cwf21 (protein Cwf21): cwf21delta (deletion, cell growth assay) PMID:37787768
- tps1: tps1delta (deletion, cell growth assay) PMID:37787768
- nrg1: nrg1delta (deletion, cell growth assay) PMID:37787768
- SPOM_SPCC757.04: SPCC757.04delta (deletion, cell growth assay) PMID:37787768
- psk1: psk1delta (deletion, cell growth assay) PMID:37787768
- leo1: leo1delta (deletion, cell growth assay) PMID:37787768
